GO term: T cell receptor signaling pathway
Species: Rattus norvegicus
Database: Gene Ontology annotations
Description: The series of molecular signals initiated by the cross-linking of an antigen receptor on a T cell.
Identifier: GO:0050852
Synonyms: T lymphocyte receptor signaling pathway; T lymphocyte receptor signalling pathway; T-cell receptor signaling pathway; T-cell receptor signalling pathway; T-lymphocyte receptor signaling pathway; T-lymphocyte receptor signalling pathway
Parent terms: is a antigen receptor-mediated signaling pathway
Aspect: biological process
Evidence codes: IBA biological aspect of ancestor; IEA electronic annotation; IGI genetic interaction; IMP mutant phenotype; ISO sequence orthology; ISS sequence or structural similarity

Genes annotated directly (11):
- Cd247 (Cd247 molecule): acts upstream of or within, ISO | involved in, IBA; ISO
- Cd28 (Cd28 molecule): acts upstream of or within, ISO | involved in, IBA
- Cd3e (CD3 epsilon subunit of T-cell receptor complex): acts upstream of or within, ISO | involved in, IEA; ISO
- Lime1 (Lck interacting transmembrane adaptor 1): involved in, IEA
- Ptprc (protein tyrosine phosphatase, receptor type, C): involved in, IGI with UniProtKB:P06800 PMID:12496963; IEA; ISS; ISO
- Ripk2 (receptor-interacting serine-threonine kinase 2): acts upstream of or within, ISO | involved in, ISO
- Spn (sialophorin): involved in, IGI with UniProtKB:P06800 PMID:12496963
- Stoml2 (stomatin like 2): acts upstream of or within, ISS; ISO
- Themis2 (thymocyte selection associated family member 2): acts upstream of or within, ISO | involved in, IBA
- Thy1 (Thy-1 cell surface antigen): involved in, IMP PMID:9285719
- Zap70 (zeta chain of T cell receptor associated protein kinase 70): acts upstream of or within, ISO | involved in, IEA; ISO

Genes annotated directly: involved in, ISS; IEA; ISO (5):
Tnfrsf21, Bcl10, Eif2b5, Zc3h12a, Slc39a6

Genes annotated directly: involved in, IEA; ISO (11):
Prkd2, Rnf31, Lcp2, Khdrbs1, Nfkbiz, Cd4, Rc3h1, Rc3h2, Txk, Dennd1b, Fcho1

Genes annotated directly: involved in, ISO (18):
Cd3d, Cd3g, Cd8b, Gata3, Lck, Nfkbid, Pde4b, Pde4d, Rbck1, Rftn1, RT1-Bb, RT1-CE16, RT1-Db1, Sppl3, Traf6, Ube2n, Wnk1, Zfp683

Genes annotated directly: involved in, IBA (27):
Fyb1, Clec2dl1, Clec2d2l3, Clec2d, Clec2d2, Icoslg, Btn1a1, ENSRNOG00000063827, Clec2h, Mog, Skint1, Clec2d2l2, Btnl2, ENSRNOG00000067562, Ctla4, Skint10, Themis3, Vtcn1, Btnl10, Btnl9, Btnl12, Skint8, Clec2d2l1, Clec2g, Btnl4,
Btk, Cd276

Genes annotated directly: acts upstream of or within, ISO (23):
- Foxp3 (forkhead box P3)
- Cyrib (CYFIP related Rac1 interactor B)
- Stk11 (serine/threonine kinase 11)
- Plcg2 (phospholipase C, gamma 2)
- Cacnb3 (calcium voltage-gated channel auxiliary subunit beta 3)
- Carmil2 (capping protein regulator and myosin 1 linker 2)
- Cd2ap (CD2-associated protein)
- Shb (SH2 domain containing adaptor protein B)
- Psen1 (presenilin 1)
- Arpp21 (cAMP regulated phosphoprotein 21)
- Abl1 (ABL proto-oncogene 1, non-receptor tyrosine kinase)
- Psen2 (presenilin 2)
- Fosl2 (FOS like 2, AP-1 transcription factor subunit)
- Cblb (Cbl proto-oncogene B)
- Mapk1 (mitogen activated protein kinase 1)
- Crkl (CRK like proto-oncogene, adaptor protein)
- Hras (HRas proto-oncogene, GTPase)
- Cacnb4 (calcium voltage-gated channel auxiliary subunit beta 4)
- Ifng (interferon gamma)
- Braf (B-Raf proto-oncogene, serine/threonine kinase)
- Nras (NRAS proto-oncogene, GTPase)
- Ptpn22 (protein tyrosine phosphatase, non-receptor type 22)
- Plcg1 (phospholipase C, gamma 1)

Genes annotated directly: involved in, IBA; IEA; ISO (4):
- Themis (thymocyte selection associated)
- Malt1 (MALT1 paracaspase)
- Fyn (FYN proto-oncogene, Src family tyrosine kinase)
- Fyb2 (FYN binding protein 2)

Genes annotated directly: involved in, IBA; ISO (5):
Cd8a, Itk, Lat, Siva1, Skap1

Genes annotated directly: involved in, ISS; ISO (4):
- Eif2b1 (eukaryotic translation initiation factor 2B subunit alpha)
- Eif2b2 (eukaryotic translation initiation factor 2B subunit beta)
- Eif2b3 (eukaryotic translation initiation factor 2B subunit gamma)
- Eif2b4 (eukaryotic translation initiation factor 2B subunit delta)
